# Acral pseudolymphomatous angiokeratoma of children (APACHE)

Organism: Homo sapiens
Source: Enrichr library DisGeNET
Set type: genes associated with a disease
Resource: https://www.disgenet.org

Genes (19):
DCLRE1C, XKR3, TIMP1, IL1B, ZNF335, ESR2, ALB, S100A12, NOX1, SERPINA1, CRP, IL10, PPP6R2, IGFBP1, TNF, PTGER2, ARSD, IL6, NOD2
